Relations of Homo sapiens SCT in MSigDB transcription factor motif sets, through Pathway Commons

SCT has its expression controlled by ESR1; ESRRA; HNF4A; PBX1; REPIN1.